# itgax

Organism: Homo sapiens
Source: Harmonizome dataset GeneRIF Biological Term Annotations
Set type: biological term
Association: gene-biological term associations from literature-supported statements describing functions of genes
Measurement: association by literature curation

integrin, alpha X (complement component 3 receptor 4 subunit). This gene encodes the integrin alpha X chain protein. Integrins are heterodimeric integral membrane proteins composed of an alpha chain and a beta chain. This protein combines with the beta 2 chain (ITGB2) to form a leukocyte-specific integrin referred to as inactivated-C3b (iC3b) receptor 4 (CR4). The alpha X beta 2 complex seems to overlap the properties of the alpha M beta 2 integrin in the adherence of neutrophils and monocytes to stimulated endothelium cells, and in the phagocytosis of complement coated particles. Two transcript variants encoding different isoforms have been found for this gene. [provided by RefSeq, Nov 2013] (NCBI Entrez Gene Database, 3687)

Genes (4):
- ITGAM (integrin subunit alpha M)
- CD58 (CD58 molecule)
- MIR126 (microRNA 126)
- ITGAX (integrin subunit alpha X)
